GO term: positive regulation of alpha-beta T cell activation
Species: Mus musculus
Database: Gene Ontology annotations
Description: Any process that activates or increases the frequency, rate or extent of alpha-beta T cell activation.
Identifier: GO:0046635
Synonyms: positive regulation of alpha-beta T lymphocyte activation; positive regulation of alpha-beta T-cell activation; positive regulation of alpha-beta T-lymphocyte activation; up regulation of alpha-beta T cell activation; up-regulation of alpha-beta T cell activation; upregulation of alpha-beta T cell activation
Parent terms: is a regulation of alpha-beta T cell activation; is a positive regulation of T cell activation
Regulates: positively regulates alpha-beta T cell activation
Child terms with annotated genes: positive regulation of alpha-beta T cell differentiation (54); positive regulation of alpha-beta T cell proliferation (28); positive regulation of NK T cell activation (11); positive regulation of CD4-positive, alpha-beta T cell activation (44); positive regulation of CD8-positive, alpha-beta T cell activation (7)
Aspect: biological process
Evidence codes: IEA electronic annotation

Genes annotated directly (1):
- Il23a (interleukin 23, alpha subunit p19): involved in, IEA

Further genes annotated to more specific terms (75):
- Cd3e (CD3 antigen, epsilon polypeptide)
- Blm (Bloom syndrome, RecQ like helicase)
- Rhoa (ras homolog family member A)
- Socs5 (suppressor of cytokine signaling 5)
- Il2rg (interleukin 2 receptor, gamma chain)
- Malt1 (MALT1 paracaspase)
- Socs1 (suppressor of cytokine signaling 1)
- Ccl19 (C-C motif chemokine ligand 19)
- Il18 (interleukin 18)
- Nkap (NFKB activating protein)
- Syk (spleen tyrosine kinase)
- Hsph1 (heat shock 105kDa/110kDa protein 1)
- Ccr7 (C-C motif chemokine receptor 7)
- Irgm1 (immunity-related GTPase family M member 1)
- Foxp3 (forkhead box P3)
- Rara (retinoic acid receptor, alpha)
- Nckap1l (NCK associated protein 1 like)
- Ap3b1 (adaptor-related protein complex 3, beta 1 subunit)
- Zbtb7b (zinc finger and BTB domain containing 7B)
- Tyk2 (tyrosine kinase 2)
- Il12b (interleukin 12b)
- Cd83 (CD83 antigen)
- Cd1d1 (CD1d1 antigen)
- Prkcq (protein kinase C, theta)
- Opa1 (OPA1, mitochondrial dynamin like GTPase)
- Gli3 (GLI-Kruppel family member GLI3)
- Cd55b (CD55 molecule, decay accelerating factor for complement B)
- Il4ra (interleukin 4 receptor, alpha)
- Ada (adenosine deaminase)
- Zap70 (zeta-chain (TCR) associated protein kinase)
- Il12rb1 (interleukin 12 receptor, beta 1)
- Ptpn22 (protein tyrosine phosphatase, non-receptor type 22 (lymphoid))
- Itpkb (inositol 1,4,5-trisphosphate 3-kinase B)
- Ap3d1 (adaptor-related protein complex 3, delta 1 subunit)
- Tnfsf4 (tumor necrosis factor (ligand) superfamily, member 4)
- Cd81 (CD81 antigen)
- Nfkbid (nuclear factor of kappa light polypeptide gene enhancer in B cells inhibitor, delta)
- Pnp (purine-nucleoside phosphorylase)
- Hlx (H2.0-like homeobox)
- Gimap5 (GTPase, IMAP family member 5)
- Sash3 (SAM and SH3 domain containing 3)
- Cd28 (CD28 antigen)
- Cd24a (CD24a antigen)
- Il12rb2 (interleukin 12 receptor, beta 2)
- Nfkbiz (nuclear factor of kappa light polypeptide gene enhancer in B cells inhibitor, zeta)
- Il6 (interleukin 6)
- Runx3 (runt related transcription factor 3)
- Ihh (Indian hedgehog)
- Nlrp3 (NLR family, pyrin domain containing 3)
- Ccr2 (C-C motif chemokine receptor 2)
- Cd80 (CD80 antigen)
- Ptprc (protein tyrosine phosphatase receptor type C)
- Brd2 (bromodomain containing 2)
- Gimap3 (GTPase, IMAP family member 3)
- Prkcz (protein kinase C, zeta)
- Mir326 (microRNA 326)
- Cbfb (core binding factor beta)
- Ripk2 (receptor (TNFRSF)-interacting serine-threonine kinase 2)
- Gpr65 (G-protein coupled receptor 65)
- Cd244a (CD244 molecule A)
- Tgfbr2 (transforming growth factor, beta receptor II)
- Jak2 (Janus kinase 2)
- Xcl1 (chemokine (C motif) ligand 1)
- Il12a (interleukin 12a)
- Ikzf1 (IKAROS family zinc finger 1)
- Shh (sonic hedgehog signaling molecule)
- Runx1 (runt related transcription factor 1)
- Cd55 (CD55 molecule, decay accelerating factor for complement)
- Klhl25 (kelch-like 25)
- Shb (src homology 2 domain-containing transforming protein B)
- Rasal3 (RAS protein activator like 3)
- Brd4 (bromodomain containing 4)
- Anxa1 (annexin A1)
- Ep300 (E1A binding protein p300)
- Irf1 (interferon regulatory factor 1)
